Organism: Arabidopsis thaliana
Source: AGRIS AtRegNet (part 1 of 4)

DAP-seq targets, PMID 27203113 (9537):
2-Cys Prx B, 3BETAHSD/D2, 3xHMG-box1, 3xHMG-box2, 4CL1, 4CL2, 4CL3, 4CL5, 4CL8, 5PTASE11, 5PTase12, 5PTASE13, 5PTase14, A/N-InvC, A/N-InvF, AAC1, AAE14, AAE15, AAE3, AAE5, AAE7, AAO2, AAO3, AAP1, AAP2,
AAP3, AAP7, AAP8, AAT, AAT1, ABA1, ABAP1, ABC1, ABC4, ABCA2, ABCA5, ABCA6, ABCB1, ABCB11, ABCB12, ABCB13, ABCB16, ABCB17, ABCB18, ABCB20, ABCB21, ABCB22, ABCB28, ABCB29, ABCB9,
ABCC14, ABCC2, ABCC4, ABCC7, ABCD2, ABCF1, ABCF2, ABCG1, ABCG11, ABCG12, ABCG15, ABCG16, ABCG18, ABCG19, ABCG21, ABCG22, ABCG23, ABCG25, ABCG31, ABCG32, ABCG34, ABCG35, ABCG39, ABCG40, ABCG41,
ABCG5, ABCG7, ABCI1, ABCI15, ABCI16, ABCI18, ABCI19, ABCI21, ABI1, ABI2, ABI3, ABI4, ABI5, ABO5, ABR1, ABS2, ACA10, ACA7, ACBP2, ACBP3, ACBP4, ACBP5, ACD1, ACD2, ACD6,
ACDO1, ACI1, ACL, ACLA-1, ACO2, ACOS5, ACR3, ACR7, ACR9, ACS10, ACS2, ACS7, ACS8, ACX2, ACX4, ADA2A, ADC1, ADC2, ADF5, ADF9, ADK1, ADL6, ADPG1, ADR1-L1, ADS1,
ADS2, ADSS, ADT1, ADT2, ADT4, ADT5, ADT6, AFH1, AFH14, AFP1, AFP2, AFR, AGC1.5, AGC1.7, AGC2-1, AGD1, AGD6, AGF1, AGF2, AGG3, AGL103, AGL19, AGL20, AGL23, AGL26,
AGL38, AGL39, AGL67, AGL77, AGL83, AGL90, AGL93, AGL95, AGL96, AGL98, AGL99, AGO10, AGO2, AGO3, AGO5, AGO7, AGP1, AGP11, AGP16, AGP17, AGP18, AGP19, AGP20, AGP23, AGP25,
AGP26, AGP30, AGP31, AGP4, AGP41, AGP5, AGP6, AGP7, AGP9, AGT2, AGY1, AHG1, AHG2, AHL1, AHL18, AHL19, AHL20, AHL22, AHP5, AIF1, AIG2L, AIL5, AIL6, AILP1, AIR12,
AIRP2, AK-HSDH I, AK-HSDH II, AK-LYS1, AKINBETA1, AKN2, AKR4C11, AKRP, ALA2, AlaAT1, ALATS, ALB1, ALB4, ALC, ALDH2B7, ALE1, ALE2, ALF5, ALG3, ALIS1, ALKBH2, ALL1, ALMT9, ALN, ALPHA DOX2,
ALPHA-VPE, ALS3, AME3, AMK2, AMP1, AMR1, AMT1;1, AMT1;2, AMT1;3, AMT2, AMY3, AN, ANAC087, ANK1, ANL2, ANNAT1, ANNAT3, ANT1, ANTR2, ANX2, AOC2, AOC3, AOR, AOS, AOX1A,
AOX2, AP2, AP4.3A, APC1, APC4, APC6, APC7, APE1, APE2, APEM9, APG1, APG12B, APG2, APG8A, APK1A, APK4, APL, APO3, APRL4, APRR2, APRR4, APS1, APS3, APS4, APTX,
APX6, APY1, APY2, AR401, ARA-2, ARA1, ARA12, ARA4, ARAD1, ARC5, ARC6, ARCK1, AREB3, ARF1, ARF10, ARF17, ARF2, ARF6, ARGAH1, ARGOS, ARI2, ARI5, ARI6, ARI8, ARIA,
ARK3, ARL1, ARLA1C, ARO2, ARO3, ARP6, ARPC1A, ARPC1B, ARPN, ARR11, ARR3, ARR4, ARR7, ArRABA1h, AS1, AS2, ASA2, ASAT1, ASE2, ASF1B, ASG1, ASG3, ASG5, ASG7, ASHR2,
ASIL1, ASIL2, ASP2, ASP3, ASPG1, ASPGA1, ASPGB1, AST91, AT-HF, AT-HSFB2B, AT-IE, At17.1, AT1G01115, AT1G01130, AT1G01180, AT1G01225, AT1G01250, AT1G01300, AT1G01305, AT1G01310, AT1G01350, AT1G01390, AT1G01448, AT1G01453, AT1G01471,
AT1G01490, AT1G01500, AT1G01540, AT1G01570, AT1G01810, AT1G01840, AT1G01910, AT1G01930, AT1G01980, AT1G01990, AT1G02040, AT1G02060, AT1G02070, AT1G02110, AT1G02150, AT1G02160, AT1G02180, AT1G02305, AT1G02330, AT1G02350, AT1G02360, AT1G02370, AT1G02380, AT1G02391, AT1G02405,
AT1G02410, AT1G02460, AT1G02550, AT1G02570, AT1G02650, AT1G02660, AT1G02681, AT1G02700, AT1G02710, AT1G02740, AT1G02760, AT1G02810, AT1G02813, AT1G02870, AT1G02890, AT1G02960, AT1G02965, AT1G03022, AT1G03050, AT1G03103, AT1G03140, AT1G03220, AT1G03230, AT1G03260, AT1G03280,
AT1G03320, AT1G03350, AT1G03440, AT1G03520, AT1G03540, AT1G03580, AT1G03620, AT1G03730, AT1G03830, AT1G03910, AT1G03920, AT1G03935, AT1G03990, AT1G04000, AT1G04140, AT1G04150, AT1G04171, AT1G04230, AT1G04330, AT1G04360, AT1G04390, AT1G04425, AT1G04430, AT1G04445, AT1G04470,
AT1G04480, AT1G04500, AT1G04560, AT1G04660, AT1G04680, AT1G04684, AT1G04770, AT1G04778, AT1G04800, AT1G04810, AT1G04830, AT1G04910, AT1G04930, AT1G05020, AT1G05030, AT1G05070, AT1G05135, AT1G05140, AT1G05150, AT1G05270, AT1G05291, AT1G05310, AT1G05340, AT1G05370, AT1G05380,
AT1G05450, AT1G05540, AT1G05562, AT1G05700, AT1G05740, AT1G05780, AT1G05790, AT1G05805, AT1G05860, AT1G05870, AT1G05920, AT1G05960, AT1G05970, AT1G06000, AT1G06002, AT1G06020, AT1G06030, AT1G06148, AT1G06170, AT1G06240, AT1G06265, AT1G06330, AT1G06340, AT1G06370, AT1G06640,
AT1G06650, AT1G06720, AT1G06760, AT1G06840, AT1G06880, AT1G06980, AT1G07020, AT1G07030, AT1G07128, AT1G07135, AT1G07160, AT1G07200, AT1G07270, AT1G07280, AT1G07310, AT1G07650, AT1G07728, AT1G07740, AT1G07795, AT1G07840, AT1G07850, AT1G07860, AT1G07870, AT1G07901, AT1G07930,
AT1G07970, AT1G08050, AT1G08165, AT1G08170, AT1G08180, AT1G08210, AT1G08270, AT1G08280, AT1G08315, AT1G08340, AT1G08390, AT1G08610, AT1G08760, AT1G08800, AT1G08845, AT1G08870, AT1G08910, AT1G09010, AT1G09130, AT1G09157, AT1G09176, AT1G09250, AT1G09280, AT1G09390, AT1G09400,
AT1G09460, AT1G09483, AT1G09520, AT1G09575, AT1G09580, AT1G09740, AT1G09750, AT1G09800, AT1G09812, AT1G09870, AT1G09920, AT1G10020, AT1G10090, AT1G10140, AT1G10160, AT1G10180, AT1G10300, AT1G10310, AT1G10350, AT1G10400, AT1G10490, AT1G10640, AT1G10650, AT1G10690, AT1G10747,
AT1G10770, AT1G10850, AT1G10865, AT1G10880, AT1G10990, AT1G11070, AT1G11090, AT1G11100, AT1G11125, AT1G11210, AT1G11220, AT1G11230, AT1G11240, AT1G11265, AT1G11360, AT1G11370, AT1G11380, AT1G11540, AT1G11550, AT1G11560, AT1G11590, AT1G11608, AT1G11700, AT1G11710, AT1G11730,
AT1G11740, AT1G11770, AT1G11850, AT1G11915, AT1G11930, AT1G11940, AT1G12000, AT1G12020, AT1G12030, AT1G12050, AT1G12064, AT1G12130, AT1G12160, AT1G12230, AT1G12250, AT1G12310, AT1G12320, AT1G12330, AT1G12380, AT1G12440, AT1G12470, AT1G12500, AT1G12570, AT1G12630, AT1G12810,
AT1G12890, AT1G13160, AT1G13350, AT1G13360, AT1G13370, AT1G13380, AT1G13390, AT1G13609, AT1G13610, AT1G13640, AT1G13670, AT1G13780, AT1G13820, AT1G13930, AT1G13970, AT1G14020, AT1G14090, AT1G14170, AT1G14180, AT1G14200, AT1G14230, AT1G14330, AT1G14345, AT1G14390, AT1G14430,
AT1G14450, AT1G14470, AT1G14490, AT1G14580, AT1G14590, AT1G14650, AT1G14670, AT1G14680, AT1G14686, AT1G14710, AT1G14730, AT1G14770, AT1G14780, AT1G14890, AT1G14910, AT1G14930, AT1G14940, AT1G14960, AT1G14970, AT1G14990, AT1G15002, AT1G15060, AT1G15090, AT1G15130, AT1G15140,
AT1G15165, AT1G15190, AT1G15200, AT1G15230, AT1G15290, AT1G15370, AT1G15400, AT1G15430, AT1G15490, AT1G15530, AT1G15560, AT1G15670, AT1G15710, AT1G15772, AT1G15800, AT1G15810, AT1G15825, AT1G15830, AT1G15840, AT1G15850, AT1G15900, AT1G15920, AT1G15930, AT1G15970, AT1G16025,
AT1G16080, AT1G16220, AT1G16230, AT1G16310, AT1G16430, AT1G16445, AT1G16489, AT1G16500, AT1G16510, AT1G16520, AT1G16550, AT1G16630, AT1G16650, AT1G16680, AT1G16770, AT1G16790, AT1G16810, AT1G16840, AT1G16850, AT1G16870, AT1G17150, AT1G17160, AT1G17230, AT1G17270, AT1G17310,
AT1G17330, AT1G17340, AT1G17345, AT1G17350, AT1G17390, AT1G17430, AT1G17620, AT1G17744, AT1G17850, AT1G17970, AT1G18120, AT1G18191, AT1G18210, AT1G18280, AT1G18290, AT1G18360, AT1G18440, AT1G18486, AT1G18560, AT1G18680, AT1G18910, AT1G18990, AT1G19000, AT1G19020, AT1G19060,
AT1G19110, AT1G19140, AT1G19170, AT1G19190, AT1G19200, AT1G19230, AT1G19240, AT1G19290, AT1G19320, AT1G19380, AT1G19470, AT1G19480, AT1G19490, AT1G19500, AT1G19620, AT1G19650, AT1G19740, AT1G19835, AT1G19900, AT1G19930, AT1G19960, AT1G19970, AT1G20030, AT1G20070, AT1G20110,
AT1G20130, AT1G20132, AT1G20290, AT1G20370, AT1G20480, AT1G20490, AT1G20500, AT1G20530, AT1G20550, AT1G20570, AT1G20580, AT1G20657, AT1G20670, AT1G20690, AT1G20691, AT1G20740, AT1G20770, AT1G20795, AT1G20800, AT1G20823, AT1G20910, AT1G20940, AT1G20970, AT1G20990, AT1G21000,
AT1G21010, AT1G21050, AT1G21140, AT1G21326, AT1G21327, AT1G21350, AT1G21440, AT1G21470, AT1G21475, AT1G21500, AT1G21520, AT1G21525, AT1G21530, AT1G21540, AT1G21560, AT1G21580, AT1G21590, AT1G21610, AT1G21670, AT1G21680, AT1G21695, AT1G21730, AT1G21740, AT1G21770, AT1G21780,
AT1G21790, AT1G22030, AT1G22065, AT1G22110, AT1G22120, AT1G22160, AT1G22190, AT1G22230, AT1G22290, AT1G22350, AT1G22410, AT1G22420, AT1G22460, AT1G22470, AT1G22480, AT1G22540, AT1G22550, AT1G22600, AT1G22610, AT1G22680, AT1G22700, AT1G22720, AT1G22800, AT1G22810, AT1G22830,
AT1G22882, AT1G22885, AT1G22910, AT1G23030, AT1G23037, AT1G23040, AT1G23052, AT1G23074, AT1G23100, AT1G23180, AT1G23200, AT1G23201, AT1G23220, AT1G23240, AT1G23270, AT1G23300, AT1G23390, AT1G23500, AT1G23510, AT1G23560, AT1G23610, AT1G23660, AT1G23710, AT1G23790, AT1G23935,
AT1G23950, AT1G24110, AT1G24140, AT1G24160, AT1G24290, AT1G24310, AT1G24350, AT1G24480, AT1G24485, AT1G24530, AT1G24600, AT1G24610, AT1G24620, AT1G25275, AT1G25300, AT1G25320, AT1G25370, AT1G25400, AT1G25430, AT1G25472, AT1G25510, AT1G25530, AT1G25550, AT1G25570, AT1G25682,
AT1G26090, AT1G26100, AT1G26160, AT1G26250, AT1G26270, AT1G26370, AT1G26450, AT1G26650, AT1G26660, AT1G26720, AT1G26762, AT1G26771, AT1G26850, AT1G26880, AT1G26940, AT1G27000, AT1G27020, AT1G27040, AT1G27050, AT1G27060, AT1G27070, AT1G27090, AT1G27100, AT1G27120, AT1G27150,
AT1G27200, AT1G27210, AT1G27270, AT1G27285, AT1G27330, AT1G27420, AT1G27470, AT1G27580, AT1G27590, AT1G27640, AT1G27670, AT1G27700, AT1G27710, AT1G27752, AT1G27880, AT1G27890, AT1G27930, AT1G27990, AT1G28000, AT1G28020, AT1G28080, AT1G28140, AT1G28390, AT1G28395, AT1G28447,
AT1G28540, AT1G28570, AT1G28580, AT1G28600, AT1G28610, AT1G28620, AT1G28630, AT1G28650, AT1G28660, AT1G28680, AT1G28685, AT1G28695, AT1G28700, AT1G29040, AT1G29041, AT1G29090, AT1G29100, AT1G29160, AT1G29195, AT1G29240, AT1G29290, AT1G29380, AT1G29470, AT1G29530, AT1G29640,
AT1G29720, AT1G29730, AT1G29760, AT1G29790, AT1G29980, AT1G30080, AT1G30090, AT1G30130, AT1G30150, AT1G30170, AT1G30180, AT1G30200, AT1G30250, AT1G30280, AT1G30340, AT1G30350, AT1G30455, AT1G30475, AT1G30540, AT1G30700, AT1G30720, AT1G30730, AT1G30740, AT1G30760, AT1G30780,
AT1G30795, AT1G30800, AT1G30860, AT1G30870, AT1G30935, AT1G30945, AT1G30960, AT1G31150, AT1G31175, AT1G31220, AT1G31240, AT1G31310, AT1G31335, AT1G31410, AT1G31450, AT1G31550, AT1G31660, AT1G31670, AT1G31690, AT1G31710, AT1G31720, AT1G31730, AT1G31760, AT1G31790, AT1G31850,
AT1G31990, AT1G32172, AT1G32190, AT1G32220, AT1G32250, AT1G32290, AT1G32360, AT1G32420, AT1G32460, AT1G32530, AT1G32630, AT1G32650, AT1G32740, AT1G32760, AT1G32890, AT1G32920, AT1G32928, AT1G32950, AT1G32970, AT1G32975, AT1G33020, AT1G33090, AT1G33100, AT1G33102, AT1G33110,
AT1G33120, AT1G33170, AT1G33250, AT1G33260, AT1G33265, AT1G33290, AT1G33330, AT1G33360, AT1G33420, AT1G33450, AT1G33510, AT1G33530, AT1G33600, AT1G33610, AT1G33670, AT1G33710, AT1G33743, AT1G33785, AT1G33811, AT1G33860, AT1G33900, AT1G33925, AT1G34020, AT1G34040, AT1G34110,
AT1G34150, AT1G34200, AT1G34300, AT1G34315, AT1G34405, AT1G34418, AT1G34545, AT1G34575, AT1G34580, AT1G34590, AT1G34630, AT1G34640, AT1G35110, AT1G35200, AT1G35220, AT1G35290, AT1G35420, AT1G35430, AT1G35435, AT1G35465, AT1G35510, AT1G35560, AT1G35570, AT1G35700, AT1G35770,
AT1G35780, AT1G35790, AT1G35830, AT1G35840, AT1G36050, AT1G36060, AT1G36070, AT1G36095, AT1G36150, AT1G36210, AT1G36395, AT1G36420, AT1G36630, AT1G36940, AT1G36980, AT1G37036, AT1G37933, AT1G38131, AT1G40101, AT1G41855, AT1G42480, AT1G42980, AT1G43010, AT1G43245, AT1G43580,
AT1G43600, AT1G43624, AT1G43666, AT1G43810, AT1G43900, AT1G44000, AT1G44060, AT1G44085, AT1G44125, AT1G44191, AT1G44224, AT1G44414, AT1G44542, AT1G44740, AT1G44770, AT1G44780, AT1G44790, AT1G44890, AT1G44920, AT1G44960, AT1G44970, AT1G45010, AT1G45110, AT1G45140, AT1G45207,
AT1G45230, AT1G45688, AT1G45760, AT1G47271, AT1G47310, AT1G47440, AT1G47520, AT1G47530, AT1G47610, AT1G47655, AT1G47765, AT1G47860, AT1G48090, AT1G48100, AT1G48120, AT1G48200, AT1G48280, AT1G48340, AT1G48450, AT1G48550, AT1G48570, AT1G48580, AT1G48590, AT1G48610, AT1G48650,
AT1G48698, AT1G48750, AT1G48780, AT1G48860, AT1G48960, AT1G48970, AT1G49032, AT1G49140, AT1G49150, AT1G49170, AT1G49230, AT1G49250, AT1G49260, AT1G49280, AT1G49290, AT1G49330, AT1G49370, AT1G49390, AT1G49450, AT1G49470, AT1G49475, AT1G49490, AT1G49570, AT1G49580, AT1G49610,
AT1G49640, AT1G49650, AT1G49740, AT1G49750, AT1G49790, AT1G49830, AT1G49850, AT1G49900, AT1G49952, AT1G50040, AT1G50120, AT1G50270, AT1G50290, AT1G50450, AT1G50580, AT1G50603, AT1G50650, AT1G50660, AT1G50780, AT1G50820, AT1G50880, AT1G50920, AT1G51090, AT1G51130, AT1G51160,
AT1G51175, AT1G51310, AT1G51350, AT1G51370, AT1G51405, AT1G51410, AT1G51440, AT1G51540, AT1G51550, AT1G51580, AT1G51610, AT1G51745, AT1G51805, AT1G51870, AT1G51910, AT1G51980, AT1G52050, AT1G52087, AT1G52140, AT1G52210, AT1G52270, AT1G52320, AT1G52330, AT1G52342, AT1G52460,
AT1G52490, AT1G52510, AT1G52565, AT1G52600, AT1G52618, AT1G52630, AT1G52750, AT1G52800, AT1G52855, AT1G52870, AT1G52905, AT1G52910, AT1G53060, AT1G53080, AT1G53100, AT1G53163, AT1G53200, AT1G53210, AT1G53233, AT1G53260, AT1G53290, AT1G53330, AT1G53440, AT1G53530, AT1G53540,
AT1G53560, AT1G53600, AT1G53610, AT1G53620, AT1G53625, AT1G53630, AT1G53633, AT1G53640, AT1G53645, AT1G53760, AT1G53770, AT1G53780, AT1G53785, AT1G54095, AT1G54200, AT1G54215, AT1G54290, AT1G54310, AT1G54320, AT1G54355, AT1G54420, AT1G54450, AT1G54500, AT1G54520, AT1G54540,
AT1G54680, AT1G54740, AT1G54860, AT1G54890, AT1G54923, AT1G54930, AT1G55000, AT1G55030, AT1G55040, AT1G55152, AT1G55160, AT1G55221, AT1G55240, AT1G55265, AT1G55360, AT1G55365, AT1G55390, AT1G55410, AT1G55430, AT1G55440, AT1G55450, AT1G55550, AT1G55680, AT1G55690, AT1G55760,
AT1G55770, AT1G55840, AT1G55890, AT1G55915, AT1G55928, AT1G55930, AT1G55950, AT1G55964, AT1G56020, AT1G56080, AT1G56090, AT1G56100, AT1G56140, AT1G56190, AT1G56210, AT1G56220, AT1G56300, AT1G56470, AT1G56500, AT1G56520, AT1G56540, AT1G56670, AT1G56700, AT1G57550, AT1G57650,
AT1G57670, AT1G57810, AT1G58037, AT1G58170, AT1G58235, AT1G58265, AT1G58400, AT1G58460, AT1G58590, AT1G58643, AT1G59535, AT1G59660, AT1G59725, AT1G59740, AT1G59780, AT1G59790, AT1G59850, AT1G59860, AT1G59880, AT1G59910, AT1G59960, AT1G59970, AT1G60000, AT1G60020, AT1G60060,
AT1G60080, AT1G60095, AT1G60200, AT1G60230, AT1G60240, AT1G60290, AT1G60380, AT1G60420, AT1G60505, AT1G60525, AT1G60545, AT1G60750, AT1G60840, AT1G61260, AT1G61270, AT1G61390, AT1G61415, AT1G61590, AT1G61600, AT1G61620, AT1G61640, AT1G61660, AT1G61730, AT1G61740, AT1G61760,
AT1G61770, AT1G61850, AT1G61860, AT1G61920, AT1G61930, AT1G62050, AT1G62085, AT1G62240, AT1G62301, AT1G62330, AT1G62333, AT1G62422, AT1G62450, AT1G62500, AT1G62510, AT1G62520, AT1G62660, AT1G62790, AT1G62820, AT1G62840, AT1G62870, AT1G62880, AT1G62935, AT1G62970, AT1G62975,
AT1G62981, AT1G63040, AT1G63100, AT1G63300, AT1G63310, AT1G63420, AT1G63470, AT1G63480, AT1G63535, AT1G63550, AT1G63570, AT1G63720, AT1G63820, AT1G63830, AT1G63850, AT1G63980, AT1G64035, AT1G64140, AT1G64142, AT1G64180, AT1G64210, AT1G64250, AT1G64260, AT1G64290, AT1G64380,
AT1G64385, AT1G64430, AT1G64450, AT1G64490, AT1G64500, AT1G64530, AT1G64590, AT1G64600, AT1G64618, AT1G64620, AT1G64628, AT1G64650, AT1G64700, AT1G64710, AT1G64870, AT1G65020, AT1G65030, AT1G65070, AT1G65080, AT1G65130, AT1G65200, AT1G65230, AT1G65240, AT1G65385, AT1G65710,
AT1G65760, AT1G65820, AT1G65830, AT1G65870, AT1G65950, AT1G66130, AT1G66190, AT1G66235, AT1G66420, AT1G66430, AT1G66480, AT1G66540, AT1G66610, AT1G66630, AT1G66800, AT1G66810, AT1G66820, AT1G66870, AT1G66890, AT1G66900, AT1G66910, AT1G67035, AT1G67280, AT1G67340, AT1G67365,
AT1G67420, AT1G67570, AT1G67590, AT1G67700, AT1G67750, AT1G67760, AT1G67792, AT1G67800, AT1G67860, AT1G67865, AT1G67890, AT1G67920, AT1G67930, AT1G67950, AT1G68080, AT1G68110, AT1G68200, AT1G68220, AT1G68270, AT1G68330, AT1G68340, AT1G68360, AT1G68390, AT1G68400, AT1G68440,
AT1G68470, AT1G68490, AT1G68500, AT1G68568, AT1G68570, AT1G68585, AT1G68670, AT1G68710, AT1G68905, AT1G68960, AT1G69030, AT1G69050, AT1G69070, AT1G69080, AT1G69140, AT1G69252, AT1G69350, AT1G69450, AT1G69470, AT1G69485, AT1G69520, AT1G69580, AT1G69587, AT1G69680, AT1G69800,
AT1G69860, AT1G69900, AT1G69910, AT1G69950, AT1G69980, AT1G70000, AT1G70150, AT1G70185, AT1G70220, AT1G70250, AT1G70270, AT1G70380, AT1G70420, AT1G70450, AT1G70550, AT1G70620, AT1G70630, AT1G70640, AT1G70750, AT1G70770, AT1G70880, AT1G70944, AT1G70970, AT1G70985, AT1G70990,
AT1G71140, AT1G71170, AT1G71180, AT1G71280, AT1G71290, AT1G71350, AT1G71370, AT1G71410, AT1G71430, AT1G71480, AT1G71500, AT1G71520, AT1G71530, AT1G71680, AT1G71690, AT1G71691, AT1G71710, AT1G71730, AT1G71780, AT1G71850, AT1G71865, AT1G71870, AT1G71900, AT1G71910, AT1G71950,
AT1G71980, AT1G72070, AT1G72090, AT1G72100, AT1G72120, AT1G72125, AT1G72140, AT1G72160, AT1G72170, AT1G72175, AT1G72210, AT1G72240, AT1G72270, AT1G72340, AT1G72416, AT1G72460, AT1G72500, AT1G72530, AT1G72580, AT1G72600, AT1G72700, AT1G72760, AT1G72790, AT1G72800, AT1G72810,
AT1G72820, AT1G72880, AT1G73020, AT1G73050, AT1G73110, AT1G73130, AT1G73180, AT1G73210, AT1G73240, AT1G73320, AT1G73350, AT1G73480, AT1G73530, AT1G73550, AT1G73560, AT1G73610, AT1G73620, AT1G73655, AT1G73700, AT1G73740, AT1G73750, AT1G73810, AT1G73850, AT1G73860, AT1G73875,
AT1G73885, AT1G73940, AT1G74010, AT1G74060, AT1G74070, AT1G74150, AT1G74240, AT1G74330, AT1G74370, AT1G74390, AT1G74410, AT1G74470, AT1G74545, AT1G74640, AT1G74680, AT1G74730, AT1G74820, AT1G74840, AT1G74860, AT1G74940, AT1G75000, AT1G75050, AT1G75090, AT1G75140, AT1G75160,
AT1G75163, AT1G75190, AT1G75200, AT1G75360, AT1G75388, AT1G75460, AT1G75530, AT1G75550, AT1G75580, AT1G75590, AT1G75600, AT1G75610, AT1G75620, AT1G75670, AT1G75710, AT1G75760, AT1G75770, AT1G75800, AT1G75810, AT1G75860, AT1G75880, AT1G75890, AT1G75900, AT1G75960, AT1G75970,
AT1G76020, AT1G76070, AT1G76110, AT1G76140, AT1G76170, AT1G76185, AT1G76200, AT1G76240, AT1G76250, AT1G76270, AT1G76360, AT1G76380, AT1G76510, AT1G76580, AT1G76590, AT1G76600, AT1G76610, AT1G76620, AT1G76630, AT1G76670, AT1G76800, AT1G76820, AT1G76830, AT1G76840, AT1G76870,
AT1G76880, AT1G76910, AT1G76920, AT1G76940, AT1G76960, AT1G76965, AT1G76970, AT1G77010, AT1G77060, AT1G77122, AT1G77170, AT1G77200, AT1G77250, AT1G77260, AT1G77280, AT1G77330, AT1G77340, AT1G77370, AT1G77400, AT1G77500, AT1G77550, AT1G77600, AT1G77620, AT1G77660, AT1G77680,
AT1G77730, AT1G77750, AT1G77780, AT1G77790, AT1G77800, AT1G77830, AT1G77855, AT1G77880, AT1G77885, AT1G77932, AT1G77940, AT1G77992, AT1G78010, AT1G78020, AT1G78040, AT1G78070, AT1G78110, AT1G78150, AT1G78210, AT1G78260, AT1G78265, AT1G78310, AT1G78400, AT1G78410, AT1G78480,
AT1G78560, AT1G78620, AT1G78640, AT1G78720, AT1G78750, AT1G78780, AT1G78810, AT1G78820, AT1G78830, AT1G78840, AT1G78850, AT1G78860, AT1G78910, AT1G78990, AT1G78995, AT1G79030, AT1G79060, AT1G79070, AT1G79080, AT1G79160, AT1G79170, AT1G79245, AT1G79260, AT1G79420, AT1G79470,
AT1G79520, AT1G79540, AT1G79600, AT1G79620, AT1G79630, AT1G79660, AT1G79710, AT1G79740, AT1G79870, AT1G79915, AT1G80000, AT1G80030, AT1G80060, AT1G80120, AT1G80130, AT1G80140, AT1G80180, AT1G80230, AT1G80250, AT1G80380, AT1G80470, AT1G80530, AT1G80540, AT1G80555, AT1G80580,
AT1G80610, AT1G80750, AT1G80780, AT1G80850, AT1G80930, AT1G80950, AT1G80960, AT2G01008, AT2G01010, AT2G01021, AT2G01023, AT2G01070, AT2G01080, AT2G01210, AT2G01220, AT2G01250, AT2G01275, AT2G01410, AT2G01440, AT2G01480, AT2G01550, AT2G01610, AT2G01640, AT2G01680, AT2G01720,
AT2G01755, AT2G01810, AT2G01920, AT2G01970, AT2G01990, AT2G02061, AT2G02148, AT2G02370, AT2G02410, AT2G02620, AT2G02680, AT2G02730, AT2G02750, AT2G02780, AT2G03010, AT2G03100, AT2G03140, AT2G03230, AT2G03240, AT2G03250, AT2G03260, AT2G03370, AT2G03505, AT2G03565, AT2G03690,
AT2G03740, AT2G03860, AT2G03980, AT2G03990, AT2G04080, AT2G04090, AT2G04100, AT2G04150, AT2G04190, AT2G04235, AT2G04280, AT2G04360, AT2G04378, AT2G04510, AT2G04540, AT2G04580, AT2G04625, AT2G04680, AT2G04790, AT2G04900, AT2G04930, AT2G05220, AT2G05260, AT2G05360, AT2G05441,
AT2G05500, AT2G05580, AT2G05590, AT2G05632, AT2G05680, AT2G05715, AT2G05760, AT2G05765, AT2G05790, AT2G05810, AT2G05812, AT2G05830, AT2G05920, AT2G05995, AT2G06000, AT2G06025, AT2G06045, AT2G06770, AT2G07070, AT2G07420, AT2G07687, AT2G07711, AT2G07716, AT2G07746, AT2G09187,
AT2G09800, AT2G09865, AT2G10602, AT2G10611, AT2G10614, AT2G10940, AT2G10950, AT2G11005, AT2G11462, AT2G11890, AT2G11940, AT2G12462, AT2G12646, AT2G12930, AT2G12960, AT2G13080, AT2G13110, AT2G13116, AT2G13150, AT2G13180, AT2G13290, AT2G13300, AT2G13422, AT2G13431, AT2G13440,
AT2G13660, AT2G13830, AT2G13960, AT2G13990, AT2G14045, AT2G14200, AT2G14220, AT2G14255, AT2G14290, AT2G14460, AT2G14550, AT2G14600, AT2G14692, AT2G14760, AT2G14840, AT2G14846, AT2G14850, AT2G14860, AT2G14870, AT2G14878, AT2G15270, AT2G15300, AT2G15320, AT2G15325, AT2G15345,
AT2G15440, AT2G15560, AT2G15580, AT2G15630, AT2G15690, AT2G15695, AT2G15765, AT2G15780, AT2G15830, AT2G15880, AT2G15900, AT2G15980, AT2G16010, AT2G16140, AT2G16210, AT2G16230, AT2G16367, AT2G16510, AT2G16595, AT2G16660, AT2G16710, AT2G16750, AT2G16760, AT2G16790, AT2G16800,
AT2G16835, AT2G16890, AT2G16895, AT2G16900, AT2G16990, AT2G17020, AT2G17033, AT2G17064, AT2G17110, AT2G17140, AT2G17280, AT2G17300, AT2G17350, AT2G17500, AT2G17660, AT2G17670, AT2G17695, AT2G17705, AT2G17850, AT2G17860, AT2G17880, AT2G17930, AT2G18010, AT2G18115, AT2G18162,
AT2G18190, AT2G18193, AT2G18245, AT2G18400, AT2G18480, AT2G18520, AT2G18530, AT2G18570, AT2G18620, AT2G18630, AT2G18670, AT2G18690, AT2G18750, AT2G18820, AT2G18890, AT2G18900, AT2G18910, AT2G19060, AT2G19120, AT2G19130, AT2G19150, AT2G19310, AT2G19410, AT2G19460, AT2G19572,
AT2G19630, AT2G19650, AT2G19660, AT2G19780, AT2G19806, AT2G19850, AT2G19980, AT2G20030, AT2G20050, AT2G20060, AT2G20100, AT2G20110, AT2G20330, AT2G20350, AT2G20495, AT2G20560, AT2G20590, AT2G20625, AT2G20670, AT2G20724, AT2G20740, AT2G20760, AT2G20780, AT2G20784, AT2G20790,
AT2G20835, AT2G20920, AT2G20921, AT2G20950, AT2G20970, AT2G21000, AT2G21040, AT2G21045, AT2G21080, AT2G21130, AT2G21180, AT2G21190, AT2G21230, AT2G21235, AT2G21237, AT2G21290, AT2G21340, AT2G21385, AT2G21440, AT2G21480, AT2G21520, AT2G21580, AT2G21680, AT2G21780, AT2G21830,
AT2G21920, AT2G21930, AT2G21990, AT2G22070, AT2G22122, AT2G22180, AT2G22270, AT2G22335, AT2G22420, AT2G22425, AT2G22460, AT2G22530, AT2G22590, AT2G22600, AT2G22660, AT2G22730, AT2G22790, AT2G22795, AT2G22802, AT2G22821, AT2G22890, AT2G22900, AT2G22905, AT2G23060, AT2G23070,
AT2G23100, AT2G23118, AT2G23120, AT2G23210, AT2G23300, AT2G23390, AT2G23450, AT2G23540, AT2G23672, AT2G23690, AT2G23755, AT2G23790, AT2G23840, AT2G23900, AT2G23985, AT2G24060, AT2G24240, AT2G24255, AT2G24300, AT2G24310, AT2G24330, AT2G24420, AT2G24530, AT2G24545, AT2G24550,
AT2G24560, AT2G24580, AT2G24592, AT2G24600, AT2G24615, AT2G24650, AT2G24660, AT2G24696, AT2G24700, AT2G24810, AT2G24860, AT2G24945, AT2G25120, AT2G25130, AT2G25200, AT2G25210, AT2G25250, AT2G25260, AT2G25300, AT2G25320, AT2G25330, AT2G25409, AT2G25430, AT2G25450, AT2G25460

Transcription factor: AT1G71450
